Compound: LEVOCARNITINE PROPIONATE
Species: Homo sapiens
Database: DGIdb

Targets (8):
- SLC22A5 (solute carrier family 22 member 5): TdgClinicalTrial
- CROT (carnitine O-octanoyltransferase): TdgClinicalTrial
- SLC25A29 (solute carrier family 25 member 29): TdgClinicalTrial
- CPT2 (carnitine palmitoyltransferase 2): TdgClinicalTrial
- SLC25A20 (solute carrier family 25 member 20): TdgClinicalTrial
- SLC22A4 (solute carrier family 22 member 4): TdgClinicalTrial
- CPT1A (carnitine palmitoyltransferase 1A): TdgClinicalTrial
- CRAT (carnitine O-acetyltransferase): TdgClinicalTrial
